Perireunensis nucleus
Mus musculus, Enrichr library Allen Brain Atlas

Set type: genes expressed above or below the brain average in a brain structure
Resource: http://www.brain-map.org/

Up-regulated or higher (301):
Gli1, Ppp2r5d, Bank1, LOC102288414, Ppm1n, C15ORF26, Sirt4, Gnb3, Hcrt, Clmn, Tbc1d10c, C17ORF74, Plekhg1, Plcb4, Slitrk6, Zap70, Rims3, Efna4, Prox1, Stxbp4, Shisal1, Oxt, Rd3, Gabra4, Col15a1,
Gdf11, Casq2, Zfp579, UTP14C, Ceacam20, Iyd, B4galt5, Ctnnb1, Arid5b, Coro2a, Sema6a, Obscn, Pnoc, Gjc1, KIAA0825, Sgo2a, Lin28b, Fam185a, Maob, Adam30, Col25a1, ZNF226, Mmgt1, Ntng1, Tgds,
RSPH3, Cacna1c, Bysl, Syt9, Ifit1, Mpv17l2, Nfkb1, Adra2b, Septin10, Fign, Vps72, Ctdp1, Aldoc, Bbs1, Gabbr2, Mospd2, Aebp1, Adamts14, Fbxo17, Dync1li1, Xylt2, Brd1, Xirp2, Ptpn3, Lrtm2,
Il13ra2, Scn7a, C9ORF142, Sart1, ZNF35, Aimp1, Dlgap5, Tlr9, Ddx55, Pak1ip1, Adarb2, Pms2, Chaf1b, Elf1, Pacc1, Mapk15, Sestd1, C11ORF53, Lin9, Kcnc2, Ccdc134, Tfap2e, Kirrel2, Cep295nl, Taf1,
Cenpk, AKR1C4, Pspn, Prkcd, Samd5, Itga2, Cish, Cnn2, Usp29, Cybb, Crybg2, Hip1r, Prkch, Slc37a1, Socs6, Akr7a5, Tll2, Il27ra, Axin2, Ctxn2, Ddhd1, Zfp423, Dync2h1, Nags, Ankrd34a,
Adarb1, Rreb1, Gpat3, Zdhhc22, Akr1e1, Srgap1, Abhd12b, Ddx39a, Aspm, Neu4, Cacna2d3, Klf6, Spock3, Calb1, Entpd1, Rad50, Rora, Lef1, Zmynd19, Tox3, Cdk5r2, Anapc7, Eepd1, Dus4l, Ap1g2,
Slc13a5, Rai14, Flnb, Galnt5, Marco, Chrnb2, Magee2, Cntn3, Ramp3, Tln2, Spon1, Prdx4, Gss, Vangl1, Hrh3, Ttc5, Shc1, Cit, Isl1, Fmnl3, Amotl1, Slc29a1, Nt5dc3, Ddah1, Cdh24,
Cspp1, Ddo, Ecel1, Ube2e3, Col2a1, Grm1, Chrna4, Marchf3, Phactr4, Grid2ip, Tm7sf2, Slitrk3, Egr4, Thsd1, Zbtb5, Gpc1, Unc93a, Slc26a5, Erg, C20ORF194, Clec1b, Bnip2, Mrps28, Agrn, Phf13,
Gpr4, Ptk6, Dpysl5, Lif, Clasp2, Pyy, Esyt2, Tgfb1, Atoh1, Adamts15, Zfp428, Mgat5b, Tmem8b, Sh3d19, Mpzl3, Gtf2ird1, Grk5, Mtx2, Sufu, Pard6b, Cfb, Rbm6, Zfp804a, Gpr12, C1qtnf7,
Pax6, Ptpn4, Chst10, Shisa9, Rpl3l, Haao, Ucn3, Stx11, Pcdhga2, Reg4, Plin4, Ccl24, Creg1, Tcf7l2, Arvcf, Spen, Rab3c, Selp, Pmch, Prss45, Oprm1, Ankrd2, Cacnb2, Ifi35, Kcnip4,
Tdrd7, Ybey, Kcnk16, Pgap1, Rgs16, Crybb3, Rcn1, Ate1, Ankrd34c, Rasl11a, Fam53c, Fem1c, Med12l, Rhoc, Avpi1, Glipr2, Timp3, Gjd4, Clpp, Atp11b, Agfg1, Tekt5, Mmp20, Rims2, Jam2,
Cacna1g, Snx29, Rtl3, C5ORF51, Mospd3, L1cam, Gpr153, Cacng4, St3gal4, Sox2, Exoc3l2, Oxr1, Tpo, Th, Tnnt1, Lrrc15, Fam20c, Ghrl, Ccdc136, Cbln1, Eif4e2, Tm7sf3, Trnau1ap, Kel, Pgpep1l,
Zpbp

Down-regulated or lower (300):
Aadacl4, Ahdc1, Alox12b, Angptl1, Apoa2, Arl5b, Armc3, Asf1b, Asgr1, Atad2, Atp10b, Atp8b3, Barx1, Best2, C10ORF107, C11ORF49, C19ORF18, C1ORF53, C2ORF40, C2ORF69, C2ORF76, C3, C6ORF165, C8ORF58, C8ORF59,
Calr3, Cby2, Ccdc121, Ccl25, Cd40lg, Cdc42bpg, Cdc45, Cdca2, Cdca5, Cenpo, Cfap184, Cfl2, Chit1, Chlsn, Cldn10, Cnga1, Cog8, Cpa2, CXORF21, Cyb5d2, Cyp27b1, Ddr2, Def6, Dennd3, Dhdh,
Dhrs7, Diaph1, Dlgap2, Dpagt1, Dpp3, Dpt, DUSP13, Eif3k, Enpp2, Epha2, F2rl3, F9, Fam178b, Fbxo24, Ffar3, Fignl1, Fmo5, Foxs1, Fst, Garin5a, Garin5b, Gcgr, Gfra4, Ggt6, Gk,
Gk5, Gorab, Gpam, Gpr143, Gpr18, Gprasp3, Grhpr, Grk1, Grxcr2, GZMH, Hapln1, Harbi1, Hk3, Hmgcl, Hmgcll1, Hoxc13, Hsd11b2, Hspb1, Hyal4, Hycc1, Ier5, Igsf9, Ikzf4, Il23a, Il31ra,
Il9r, Immp2l, Ipp, Iqsec3, Irf9, Izumo3, Jak1, Kcnn1, KIAA0586, Kif6, Klb, Krt76, Lefty1, Lipc, Lrrn4, Lrp10, Lrr1, Lrrc10b, Lrriq4, Mad2l1, Maml3, Mbd1, Mc1r, Mcts1, Melk,
Mgam, Miox, Mmp27, Mre11a, Mro, Mrpl24, Mrps18c, Mrps6, Ms4a3, Pip, Mthfd2l, Mtmr2, Mustn1, Mybpc2, Myo5b, Mzt1, Napsa, Nedd1, Neil3, Neto2, Nfam1, Ninl, Nmrk2, Nobox, Nr6a1,
Nt5c1a, Ntn1, Nucb1, Nufip1, Oaz3, Ocm, Ocstamp, Olfm4, Omd, Or1l8, Or6b1, Ormdl2, Otor, Oxa1l, Parp10, Patl2, Pbx1, Pcdh7, Pdcd1lg2, Pdlim4, Pear1, Pf4, Phlda2, Phospho1, Pigc,
Pigo, Pin1, Pin4, Plaat3, Plscr5, Pofut1, Pold3, Poldip2, Pop1, Pop5, Ppat, Pram1, Prickle3, Psapl1, Psd4, Psenen, Pskh1, Pter, Ptprc, Qrich2, Rab33b, Rab39a, Rab4b, Rab8a, Rangrf,
Rapgef5, Rasef, Rasgef1c, Rasl11b, Recql4, REN, Rhod, Rnf139, Rpa3, Rpl12, Rwdd4a, Rxfp4, S100a14, Sardh, Satl1, Scfd2, Sclt1, Scrt2, Sema4c, Septin6, SERHL2, Sf3b3, Shpk, SLC22A25, Slc35f4,
Slc37a4, Slfnl1, Smc1a, Smc1b, Smc2, Sntb2, Snx17, Spata3, Spatc1, Spopl, Spty2d1, Sstr3, Steap3, Stk40, Stx6, Sucnr1, Supt7l, Syde1, Taf2, Tas2r142-ps5, Tatdn3, Tc2n, Tcaf2, Tdg, Tfap2a,
Tfdp2, Thap12, Tktl2, Tlr3, Tlr8, Tmem101, Tmem135, Tmem140, Tmem218, Tmem239, Tmem60, Tnk2, Tnni2, Tnni3k, Tomm70a, Tpbg, Trim33, Trim47, Tstd1, Ttc16, Ttc22, Ttc9b, Ttn, Ubac1, Ube3b,
Ubiad1, Ugt2a3, Uspl1, Vma12, Vwa3b, Wdr18, Wdr27, Wdr54, Wdr62, Zbp1, Zbtb11, Zbtb48, Zcwpw2, Zfp14, Zfp382, Zfp422, Zfp672, Zfp710, Zg16, Zmynd10, ZNF174, ZNF438, ZNF559-ZNF177, ZNF567, ZNF799
